Tissue expression cluster 34: Lymphoid tissue - Adaptive immune response
Homo sapiens, Human Protein Atlas

Genes (209):
ACTR3, MIGA2, IGHV4-30-2, IGKV1-12, POLR2A, IGHV3OR16-8, IGHV3-66, IGHV3OR16-9, IGHV1OR15-9, EEIG2, IGLC1, IGKJ2, IGLJ4, IGKV3-11, IGHV4-4, IGKV5-2, IGHV1OR21-1, IGLV3-25, CASP3, IGKV1D-39, IGHV2-70D, IGLV3-27, ENSG00000285304, IGLV3-16, SLAMF7,
MIXL1, IGLV2-33, IGLV1-47, LRRK1, IGKV1-6, IGHV2-5, SYK, IGHD3-22, IGLV3-10, IGLV5-48, RAB30, XK, IGLC7, IGHV3-11, CCL20, IGLV7-46, LCE3A, PLAC8, IGLV7-43, IGLV1-36, ACTR2, IGHV3-48, LCE3C, IL22, IGLJ7,
DENND2D, IGHV3-38, GPR82, IGHV1-45, AC141272.1, IGHV3OR16-12, IGKC, IGKV1D-37, MCOLN2, CD101, MTM1, IGKV3D-11, IGHV1-69-2, ENSG00000278263, IGLV11-55, NDC1, IGHV2-26, IGKV3D-20, IGHV3-35, TBCC, IGLV4-60, OFD1, BRI3BP, INIP, IGKV2D-40,
IGLV1-44, MARS2, IGLV1-50, IGLV8-61, IGLJ5, AC233755.2, TNFRSF17, IGLV3-21, IGLV1-51, HMCES, IGHV3-7, CHRM4, AMTN, IGLJ1, IGKV2D-24, IGKJ3, IGKV3-20, IGKV3-7, IGKV4-1, IGHV3-64D, IGKV1-33, IGKV1-17, IGKV1D-42, IGLV3-32, IGLV10-54,
ATP2A3, IGHV2-70, IGKV1D-43, IGKV1-27, IGHV3OR16-10, IGLV3-19, CMTR2, EPSTI1, IGHV3-49, IGKV3D-7, IGKV6D-41, IGLV5-37, IGKV2-24, IGLV6-57, CBFB, IGKV6D-21, IGHD3-9, IGLJ2, IL17A, ZNF600, LOC102723407, PIF1, IGLV1-40, IGKV1D-16, POC1B-GALNT4,
PRDM15, IGHV1-2, IGKV1-37, IGKV3-15, IGHV7-4-1, ZNF215, IGKJ1, IGKV2-30, IGKV1-5, IGKV6-21, IGKV1D-13, IGKV2-28, HNRNPA1L3, ANKRD13A, IGKV3OR2-268, IGKV1-8, PGGT1B, VIP, LCE3B, E2F5, IGLV2-11, CHAC2, IGHV3-13, IGLJ3, IGLV2-18,
KRAS, IGLV2-8, ENSG00000254692, IL17F, IGLC3, MMP12, IGHV3OR16-17, HTR3A, IGLV3-9, IGHV5-10-1, IGHV3-33, IGLV3-1, IGHV4-61, IGLV2-14, RHOF, IGHV1-69D, IL23R, IGHV3-43, IGHV4OR15-8, PLA2G2E, IGKV2D-30, IGKV1D-8, IGLL5, IGLV4-3, IGKV3D-15,
IGHV3-53, IGKV1OR2-108, LGALS9, IKBKE, IGHV3-23, IGHJ1, IGHV4-28, IGKV2D-26, EFHD2, UBE2J1, IGHV1-3, SEL1L3, BLNK, IGHV4-59, IGKV1-16, POLR2J2, IGKV1-9, IGHV3-30, IGHV3-20, KRT76, IGHV1-58, IGKJ4, IGHJ2, NIPA2, IGLV4-69,
PCSK7, IGLV3-12, IGKJ5, SIDT1, IGKV2D-29, IGHV7-81, TRIM14, IGLC2, IGLV2-23
